Organism: Homo sapiens
Source: Harmonizome dataset GeneRIF Biological Term Annotations
Set type: biological term
Association: gene-biological term associations from literature-supported statements describing functions of genes
Measurement: association by literature curation

Genes (9):
- ABCG2 (ATP binding cassette subfamily G member 2 (JR blood group))
- DDIT3 (DNA damage inducible transcript 3)
- ABCC1 (ATP binding cassette subfamily C member 1 (ABCC1 blood group))
- CYP2C19 (cytochrome P450 family 2 subfamily C member 19)
- TNFRSF10B (TNF receptor superfamily member 10b)
- TNFSF10 (TNF superfamily member 10)
- ABCC2 (ATP binding cassette subfamily C member 2)
- INSR (insulin receptor)
- ABCB1 (ATP binding cassette subfamily B member 1)

Gene set: nelfinavir
